FYPO:0010085
Schizosaccharomyces pombe, PomBase single-locus phenotype annotations

Identifier: FYPO:0010085

Genes whose perturbation gives this phenotype (1):
- atg8 (autophagy-associated protein Atg8): atg8delta (deletion, microscopy) PMID:41917004
